MFSD9 (Homo sapiens): relations recorded in curated interaction databases

MFSD9 interacts with APLNR (IntAct/BioGRID) [PMID 28514442, 33961781]; GPR12 (BioGRID) [PMID 33961781]; KIF23 (BioGRID) [PMID 31586073]; NIPAL1 (BioGRID) [PMID 33961781]; SLC2A9 (BioGRID) [PMID 33961781]; TSPAN15 (BioGRID) [PMID 33961781]; TTYH1 (BioGRID) [PMID 33961781].